L-DOPA binding
Canis lupus familiaris, Gene Ontology annotations

Binding to L-DOPA, the modified amino acid (2S)-2-amino-3-(3,4-dihydroxyphenyl)propanoic acid.

Identifier: GO:0072544
Parent terms: is a amino acid binding; is a carboxylic acid binding; is a modified amino acid binding
Aspect: molecular function
Evidence codes: IEA electronic annotation

Genes annotated directly (1):
- GPR143 (G protein-coupled receptor 143): enables, IEA
